Organism: Candida albicans SC5314
Source: Gene Ontology annotations
Aspect: molecular function
Evidence codes: IEA electronic annotation

Genes annotated directly (1):
- CAALFM_C208460CA (uncharacterized protein): enables, IEA

GO term: hydroxyisourate hydrolase activity
Catalysis of the reaction: 5-hydroxyisourate + H2O = 5-hydroxy-2-oxo-4-ureido-2,5-dihydro-1H-imidazole-5-carboxylate + H+.
Identifier: GO:0033971
Parent terms: is a hydrolase activity, acting on carbon-nitrogen (but not peptide) bonds, in cyclic amides
